shelterin complex
Xenopus tropicalis, Gene Ontology annotations

A nuclear telomere cap complex that is formed by the association of telomeric ssDNA- and dsDNA-binding proteins with telomeric DNA, and is involved in telomere protection and recruitment of telomerase. The complex is known to contain TERF1, TERF2, POT1, RAP1, TINF2 and ACD in mammalian cells, and Pot1, Tpz1, Rap1, Rif1, Rif2 and Taz1 in Saccharomyces. Taz1 and Rap1 (or their mammalian equivalents) form a dsDNA-binding subcomplex, Pot1 and Tpz1 form an ssDNA-binding subcomplex, and the two subcomplexes are bridged by Poz1, which acts as an effector molecule along with Ccq1.

Identifier: GO:0070187
Synonyms: Pot1 complex; Pot1-Tpz1 complex; telosome
Parent terms: is a nuclear telomere cap complex
Aspect: cellular component
Evidence codes: IBA biological aspect of ancestor; IEA electronic annotation

Genes annotated directly (4):
- terf2 (telomeric repeat binding factor 2): part of, IBA
- tinf2 (TERF1 (TRF1)-interacting nuclear factor 2): part of, IEA; IBA
- terf2ip (TERF2 interacting protein): part of, IBA
- acd (ACD shelterin complex subunit and telomerase recruitment factor): part of, IEA; IBA
